Organism: Danio rerio
Source: FishEnrichr library Phenotype GeneRIF Predicted zscore
Set type: genes predicted for the term from their co-expression with genes already linked to it

Genes (77):
- kremen1 (kringle containing transmembrane protein 1)
- hdac1 (histone deacetylase 1)
- gfi1aa (growth factor independent 1A transcription repressor a)
- lfng (LFNG O-fucosylpeptide 3-beta-N-acetylglucosaminyltransferase)
- sfrp1a (secreted frizzled-related protein 1a)
- dkc1 (dyskerin pseudouridine synthase 1)
- myo6b (myosin VIb)
- ctcf (CCCTC-binding factor (zinc finger protein))
- id1 (inhibitor of DNA binding 1, HLH protein)
- aldh1a3 (aldehyde dehydrogenase 1 family, member A3)
- s100s (S100 calcium binding protein S)
- snu13b (SNU13 homolog, small nuclear ribonucleoprotein b (U4/U6.U5))
- smo (smoothened, frizzled class receptor)
- sox21a (SRY-box transcription factor 21a)
- smarca4a (SWI/SNF related BAF chromatin remodeling complex subunit ATPase 4a)
- apela (apelin receptor early endogenous ligand)
- pcsk5a (proprotein convertase subtilisin/kexin type 5a)
- sall4 (spalt-like transcription factor 4)
- rbm24a (RNA binding motif protein 24a)
- fgf10a (fibroblast growth factor 10a)
- tmc2a (transmembrane channel-like 2a)
- cdt1 (chromatin licensing and DNA replication factor 1)
- tbx16 (T-box transcription factor 16)
- sox11a (SRY-box transcription factor 11a)
- dvl2 (dishevelled segment polarity protein 2)
- pnn (pinin, desmosome associated protein)
- ezh2 (enhancer of zeste 2 polycomb repressive complex 2 subunit)
- cxcr4a (C-X-C motif chemokine receptor 4a)
- rbmx (RNA binding motif protein X-linked)
- atp2b1a (ATPase plasma membrane Ca2+ transporting 1a)
- esco2 (establishment of sister chromatid cohesion N-acetyltransferase 2)
- ror2 (receptor tyrosine kinase-like orphan receptor 2)
- vangl2 (VANGL planar cell polarity protein 2)
- stm (starmaker)
- snai1a (snail family zinc finger 1a)
- gpc4 (glypican 4)
- gdf6a (growth differentiation factor 6a)
- tmc1 (transmembrane channel-like 1)
- tdgf1 (teratocarcinoma-derived growth factor 1)
- asb11 (ankyrin repeat and SOCS box containing 11)
- ssrp1a (structure specific recognition protein 1a)
- rarab (retinoic acid receptor, alpha b)
- elavl1a (ELAV like RNA binding protein 1a)
- fgf10b (fibroblast growth factor 10b)
- slc17a8 (solute carrier family 17 member 8)
- akap12b (A-kinase anchoring protein 12b)
- cdc25b (cell division cycle 25B)
- otol1a (otolin 1a)
- cdc6 (cell division cycle 6 homolog (S. cerevisiae))
- rac1a (Rac family small GTPase 1a)
- atoh1a (atonal bHLH transcription factor 1a)
- ddx39ab (DExD-box helicase 39Ab)
- sox11b (SRY-box transcription factor 11b)
- ccnd1 (cyclin D1)
- bms1 (BMS1 ribosome biogenesis factor)
- nipblb (NIPBL cohesin loading factor b)
- fzd7b (frizzled class receptor 7b)
- pou5f3 (POU domain, class 5, transcription factor 3)
- etv4 (ETS variant transcription factor 4)
- nucleolin (nucleolin multifunctional protein)
- fgfr1a (fibroblast growth factor receptor 1a)
- sox3 (SRY-box transcription factor 3)
- kcng4b (potassium voltage-gated channel modifier subfamily G member 4b)
- ryk (receptor like tyrosine kinase)
- pax2a (paired box 2a)
- arf5 (ADP-ribosylation factor 5)
- vox (ventral homeobox)
- fbl (fibrillarin rRNA 2'-O-methyltransferase)
- nanog (nanog homeobox)
- vrtn (vertebrae development associated)
- snw1 (SNW domain containing 1)
- sae1 (SUMO1 activating enzyme subunit 1)
- ncaph (non-SMC condensin I complex, subunit H)
- hcfc1a (host cell factor C1a)
- cib2 (calcium and integrin binding family member 2)
- slc43a1a (solute carrier family 43 member 1a)
- six1b (SIX homeobox 1b)

Set: otic lateral line neuromast
